# GO0000794 condensed nuclear chromosome

Organism: Mus musculus
Source: miEAA, miRWalk GO mature

microRNAs (10):
mmu-miR-140-5p, mmu-miR-19b-3p, mmu-miR-7b-5p, mmu-miR-195a-5p, mmu-miR-124-3p, mmu-miR-15a-5p, mmu-miR-30e-5p, mmu-miR-149-5p, mmu-miR-24-3p, mmu-miR-541-5p
